# Acid triglyceride lipases (ATRLIP)

Organism: Drosophila melanogaster
Source: FlyBase gene groups

Members (23):
- Lip2 (Lipase 2)
- CG18302 (uncharacterized protein)
- CG18284 (uncharacterized protein)
- CG31872 (uncharacterized protein)
- Lip3 (Lipase 3)
- mag (magro)
- CG31091 (uncharacterized protein)
- CG7329 (uncharacterized protein)
- CG11406 (uncharacterized protein)
- Lip4 (Lipase 4)
- CG6753 (uncharacterized protein)
- CG18530 (uncharacterized protein)
- CG3635 (uncharacterized protein)
- CG18301 (uncharacterized protein)
- CG11600 (uncharacterized protein)
- CG11608 (uncharacterized protein)
- CG11598 (uncharacterized protein)
- CG2772 (uncharacterized protein)
- CG8093 (uncharacterized protein)
- CG31871 (uncharacterized protein)
- Lip1 (Lipase 1)
- CG17097 (uncharacterized protein)
- CG31089 (uncharacterized protein)

Identifier: FBgg0001740
Parent terms: subgroup of Triglyceride lipases (TRLIP)
